Organism: Bos taurus
Source: Gene Ontology annotations
Aspect: cellular component
Evidence codes: IPI physical interaction

Genes annotated directly (2):
- KCNJ5 (potassium inwardly rectifying channel subfamily J member 5): part of, IPI PMID:9765280
- KCNJ3 (potassium inwardly rectifying channel subfamily J member 3): part of, IPI PMID:9765280

GO term: I(KACh) inward rectifier potassium channel complex
An inward rectifier potassium channel complex expressed in cardiac muscle, specifically the sinoatrial node and atria, where it controls the heart rate, via regulation by G protein-coupled receptor signaling. In mammals it is composed of GIRK1 (or Kir3.1) and GIRK4 (or Kir3.4) subunits.
Identifier: GO:1990566
Parent terms: is a inward rectifier potassium channel complex
